GO term: potassium channel activator activity
Species: Sus scrofa
Database: Gene Ontology annotations
Description: Binds to and increases the activity of a potassium channel, resulting in its opening.
Identifier: GO:0099104
Parent terms: is a potassium channel regulator activity; is a channel activator activity
Aspect: molecular function
Evidence codes: IBA biological aspect of ancestor; IEA electronic annotation

Genes annotated directly (3):
- AKAP9 (A-kinase anchoring protein 9): enables, IEA
- LRRC3 (leucine rich repeat containing 3): enables, IBA
- LRRC3C (leucine rich repeat containing 3C): enables, IBA

Genes annotated directly: enables, IBA; IEA (4):
LRRC38, LRRC52, LRRC55, LRRC26
